# GOBP_TOXIN_METABOLIC_PROCESS

Organism: Homo sapiens
Source: MSigDB 2026.2.Hs, GO biological process

toxin metabolic process

Members (20):
- UGT1A7 (UDP glucuronosyltransferase family 1 member A7)
- HEMK2 (HemK methyltransferase 2, ETF1 glutamine and histone H4 lysine)
- AKR7L (aldo-keto reductase family 7 like (gene/pseudogene))
- NFE2L2 (NFE2 like bZIP transcription factor 2)
- CYP2A13 (cytochrome P450 family 2 subfamily A member 13)
- CYP1A2 (cytochrome P450 family 1 subfamily A member 2)
- PRKCE (protein kinase C epsilon)
- AKR7A2 (aldo-keto reductase family 7 member A2)
- CYP3A4 (cytochrome P450 family 3 subfamily A member 4)
- CYP1B1 (cytochrome P450 family 1 subfamily B member 1)
- UGT1A10 (UDP glucuronosyltransferase family 1 member A10)
- FMO2 (flavin containing dimethylaniline monoxygenase 2)
- AKR7A3 (aldo-keto reductase family 7 member A3)
- CYP2W1 (cytochrome P450 family 2 subfamily W member 1)
- CYP1A1 (cytochrome P450 family 1 subfamily A member 1)
- CYP3A5 (cytochrome P450 family 3 subfamily A member 5)
- GSTA5 (glutathione S-transferase alpha 5)
- ARL1 (ARF like GTPase 1)
- FMO1 (flavin containing dimethylaniline monoxygenase 1)
- AS3MT (arsenite methyltransferase)

Exact source: GO:0009404
